GO term: large conductance calcium-activated potassium channel activity
Species: Bos taurus
Database: Gene Ontology annotations
Description: Enables the transmembrane transfer of potassium by a channel with a unit conductance of 100 to 220 picoSiemens that opens in response to stimulus by concerted actions of internal calcium ions and membrane potential. Large conductance calcium-activated potassium channels are less sensitive to calcium than are small or intermediate conductance calcium-activated potassium channels. Transport by a channel involves catalysis of facilitated diffusion of a solute (by an energy-independent process) involving passage through a transmembrane aqueous pore or channel, without evidence for a carrier-mediated mechanism.
Identifier: GO:0060072
Synonyms: BK calcium-activated potassium channel activity; BK KCa channel activity; large conductance KCa channel activity
Parent terms: is a calcium-activated potassium channel activity
Aspect: molecular function
Evidence codes: IBA biological aspect of ancestor; ISA sequence alignment

Genes annotated directly (1):
- KCNMA1 (potassium calcium-activated channel subfamily M alpha 1): enables, IBA; ISA PMID:8973172
